Disease: CSF1R-related brain malformation and osteopetrosis
Species: Mus musculus
Database: Alliance of Genome Resources disease annotations
Description: A neuroaxonal dystrophy that has material basis in heterozygous mutations in CSF1R and causes adult-onset leukoencephalopathy with axonal spheroids and pigmented glia, characterized by progressive cognitive and motor impairment and seizures in the fourth to fifth decade of life.
Identifier: DOID:0070343
Synonyms: infantile osteopetrosis and neuronal storage disease; osteopetrosis and infantile neuroaxonal dystrophy; osteoporosis and infantile neuroaxonal dystrophy; prenatal axonal dystrophy and osteopetrosis
Parent terms: is a osteopetrosis; is a neuroaxonal dystrophy
Evidence codes: IEA electronic annotation

Associated genes (1):
- Csf1r (colony stimulating factor 1 receptor): implicated via orthology, IEA based on csf1ra (Dre)
